Relations of Homo sapiens RNVU1-7 in curated interaction databases, through Pathway Commons

RNVU1-7 interacts with TRIM25 (BioGRID) [PMID 29117863].